guanine nucleotide transmembrane transporter activity
Schizosaccharomyces pombe, Gene Ontology annotations

Enables the transfer of guanine nucleotides (GMP, GDP, and GTP) from one side of a membrane to the other.

Identifier: GO:0001409
Parent terms: is a purine nucleotide transmembrane transporter activity
Aspect: molecular function
Evidence codes: IBA biological aspect of ancestor

Genes annotated directly (1):
- ggc1 (guanine nucleotide transporter): enables, IBA
